Organism: Homo sapiens
Source: Harmonizome
curated annotations of genes with biological processes

## histamine secretion involved in inflammatory response
The regulated release of histamine by a cell as part of an inflammatory response. (Gene Ontology, GO_0002441)
Genes: ADORA3, BTK, LYN, SNAP23, YWHAZ

## establishment or maintenance of microtubule cytoskeleton polarity
Any cellular process that results in the specification, formation or maintenance of polarized microtubule-based cytoskeletal structures. (Gene Ontology, GO_0030951)
Genes: CKAP5, KIF2C, LMNA

## negative regulation of pancreatic juice secretion
Any process that decreases the rate, frequency or extent of pancreatic juice secretion, the regulated release of pancreatic juice by the exocrine pancreas into the upper part of the intestine. (Gene Ontology, GO_0090188)
Genes: NR1H3, WNK4

## negative regulation by symbiont of host apoptotic process
Any process in which an organism stops, prevents, or reduces the frequency, rate or extent of programmed cell death in the host, where programmed cell death proceeds by apoptosis. The host is defined as the larger of the organisms involved in a symbiotic interaction. (Gene Ontology, GO_0033668)
Genes: BAD, BCL2L1, SERPINB9

## negative regulation of hydrogen peroxide-mediated programmed cell death
Any process that stops, prevents or reduces the frequency, rate or extent of hydrogen peroxide-mediated programmed cell death. (Gene Ontology, GO_1901299)
Genes: HGF, MET, PARK7, PINK1

## metanephric cortical collecting duct development
The process whose specific outcome is the progression of the metanephric cortical collecting duct over time, from its formation to the mature structure. The metanephric cortical collecting duct is the portion of the metanephric collecting duct that resides in the renal cortex. (Gene Ontology, GO_0072219)
Genes: PKD2

## receptor localization to nonmotile primary cilium
A process in which a receptor is transported to, or maintained in, a location within a nonmotile primary cilium. (Gene Ontology, GO_0097500)
Genes: TUB

## negative regulation of calcium ion import into sarcoplasmic reticulum
Any process that stops, prevents or reduces the frequency, rate or extent of calcium ion import into sarcoplasmic reticulum. (Gene Ontology, GO_1902081)
Genes: PLN

## modulation by host of viral glycoprotein metabolic process
A process in which a host organism modulates the frequency, rate or extent of viral glycoprotein metabolic process. (Gene Ontology, GO_0044870)
Genes: APCS, PTX3

## negative regulation of mitotic cell cycle dna replication
Any process that stops, prevents or reduces the frequency, rate or extent of mitotic cell cycle DNA replication. (Gene Ontology, GO_1903464)
Genes: CHEK2

## positive regulation by symbiont of defense-related host nitric oxide production
Any process in which an organism activates, maintains or increases the frequency, rate or extent of the production of nitric oxide as part of the defense response of the host organism. The host is defined as the larger of the organisms involved in a symbiotic interaction. (Gene Ontology, GO_0052347)
Genes: TLR2

## positive regulation of glycogen (starch) synthase activity
Any process that activates or increases the frequency, rate or extent of glycogen (starch) synthase activity. (Gene Ontology, GO_2000467)
Genes: ADIPOQ, EPM2AIP1, GSK3A, IGF2, PPP1R3G

## regulation of collateral sprouting of intact axon in response to injury
Any process that modulates the frequency, rate or extent of collateral sprouting of an intact axon as a result of injury to an axon. (Gene Ontology, GO_0048683)
Genes: OMG, SPP1

## positive regulation of white fat cell proliferation
Any process that activates or increases the rate or extent of white fat cell proliferation. (Gene Ontology, GO_0070352)
Genes: FGF10

## positive regulation of metanephric glomerular visceral epithelial cell development
Any process that activates or increases the frequency, rate or extent of metanephric glomerular visceral epithelial cell development. (Gene Ontology, GO_2000478)
Genes: ADIPOQ

## negative regulation of circadian sleep/wake cycle, non-rem sleep
Any process that stops, prevents or reduces the duration or quality of non-rapid eye movement (NREM) sleep. (Gene Ontology, GO_0042323)
Genes: ADA, ADORA1

## negative regulation of cardiac chamber morphogenesis
Any process that stops, prevents or reduces the frequency, rate or extent of cardiac chamber morphogenesis. (Gene Ontology, GO_1901220)
Genes: LRP6, TBX2

## regulation of gamma-delta t cell activation involved in immune response
Any process that modulates the frequency, rate or extent of gamma-delta T cell activation involved in immune response. (Gene Ontology, GO_2001191)
Genes: LILRB1

## positive regulation of cell-cell adhesion mediated by cadherin
Any process that activates or increases the frequency, rate or extent of cell-cell adhesion mediated by cadherin. (Gene Ontology, GO_2000049)
Genes: DENND6A, FOXA1, FOXA2, SERPINF2, WNT3A, WNT5A

## negative regulation of secondary metabolite biosynthetic process
Any process that stops, prevents or reduces the frequency, rate or extent of secondary metabolite biosynthetic process. (Gene Ontology, GO_1900377)
Genes: RAPGEF2, SLC24A5

## negative regulation of transforming growth factor beta production
Any process that stops, prevents, or reduces the frequency, rate, or extent of production of transforming growth factor-beta. (Gene Ontology, GO_0071635)
Genes: CD24, CD2AP, CDH3, FURIN, GATA6, IL13

## regulation of production of sirna involved in rna interference
Any process that modulates the frequency, rate or extent of the production of siRNA, the cleavage of double-stranded RNA to form small interfering RNA molecules (siRNAs) of 21-23 nucleotides, in the context of RNA interference. (Gene Ontology, GO_0090065)
Genes: TERT

## regulation of transcription during meiosis
Any process that modulates the frequency, rate or extent of transcription during meiosis. (Gene Ontology, GO_0051037)
Genes: BRDT

## negative regulation of bone mineralization involved in bone maturation
Any process that stops, prevents or reduces the frequency, rate or extent of bone mineralization involved in bone maturation. (Gene Ontology, GO_1900158)
Genes: GREM1

## post-embryonic camera-type eye development
The process occurring during the post-embryonic phase whose specific outcome is the progression of the camera-type eye over time, from its formation to the mature structure. (Gene Ontology, GO_0031077)
Genes: BCL11B, FZD5, KLF4, VEGFA

## positive regulation of cardiolipin metabolic process
Any process that activates or increases the frequency, rate or extent of cardiolipin metabolic process. (Gene Ontology, GO_1900210)
Genes: STOML2

## negative regulation of glucocorticoid secretion
Any process that stops, prevents or reduces the frequency, rate or extent of glucocorticoid secretion. (Gene Ontology, GO_2000850)
Genes: CRY1, PTPN11

## regulation of formation of translation preinitiation complex
Any process that modulates the frequency, rate or extent of formation of translation preinitiation complex. (Gene Ontology, GO_1901193)
Genes: RPL13A

## collagen-activated tyrosine kinase receptor signaling pathway
A series of molecular signals initiated by the binding of collagen to a receptor on the surface of the target cell where the receptor possesses tyrosine kinase activity. The pathway ends with regulation of a downstream cellular process, e.g. transcription. (Gene Ontology, GO_0038063)
Genes: DDR1, DDR2

## regulation of non-canonical wnt signaling pathway via jnk cascade
Any process that modulates the frequency, rate or extent of non-canonical Wnt signaling pathway via JNK cascade. (Gene Ontology, GO_1901229)
Genes: NKD1


Collection: GO Biological Process Annotations
